Organism: Homo sapiens
Source: Gene Ontology annotations
Aspect: biological process
Evidence codes: IBA biological aspect of ancestor; IEA electronic annotation; IMP mutant phenotype; ISS sequence or structural similarity

Genes annotated directly (5):
- AMTN (amelotin): involved in, IEA; IBA
- CFTR (CF transmembrane conductance regulator): involved in, ISS (occurs in ameloblast; part of amelogenesis); IEA
- ENAM (enamelin): involved in, IBA
- ODAPH (odontogenesis associated phosphoprotein): involved in, IMP PMID:22901946; IBA
- SLC4A2 (solute carrier family 4 member 2): involved in, ISS (occurs in ameloblast; part of amelogenesis)

GO term: positive regulation of enamel mineralization
Any process that activates or increases the frequency, rate or extent of enamel mineralization, the deposition of calcium salts in tooth enamel.
Identifier: GO:0070175
Parent terms: is a positive regulation of tooth mineralization; is a regulation of enamel mineralization
Regulates: positively regulates enamel mineralization
